# Ataxic

Organism: Homo sapiens
Source: DisGeNET, all sources
Class: Sign or Symptom

Score below 0.1, mostly text-mined (15):
- ATXN3 (ataxin 3)
- TWNK (twinkle mtDNA helicase)
- ADCY5 (adenylate cyclase 5)
- ATP2B3 (ATPase plasma membrane Ca2+ transporting 3)
- CACNA1A (calcium voltage-gated channel subunit alpha1 A)
- DDC (dopa decarboxylase)
- MECP2 (methyl-CpG binding protein 2)
- PMM2 (phosphomannomutase 2)
- PRNP (prion protein (Kanno blood group))
- ATXN2 (ataxin 2)
- ATXN8OS (ATXN8 opposite strand lncRNA)
- NKX2-1 (NK2 homeobox 1)
- TTPA (alpha tocopherol transfer protein)
- SETX (senataxin)
- CHMP1B (charged multivesicular body protein 1B)

UMLS: C0234366
